BAY_283
Homo sapiens, Probes & Drugs

Targets (6):
- BUB1 (BUB1 mitotic checkpoint serine/threonine kinase): biochemical pActivity 5.77
- HTR1D (5-hydroxytryptamine receptor 1D): biochemical pActivity 5.05
- SIGMAR1 (sigma receptor chaperone 1): biochemical pActivity 5.87
- SLC6A2 (solute carrier family 6 member 2): biochemical pActivity 5.56
- SLC6A3 (solute carrier family 6 member 3): biochemical pActivity 5.79
- TMEM97 (transmembrane protein 97): biochemical pActivity 6.18
